Relations of Homo sapiens GPR157 in MSigDB transcription factor motif sets, through Pathway Commons

GPR157 has its expression controlled by ESRRA; HOXA4; MEF2A; TCF3; VSX1.